microRNA: miR-27b
Species: Homo sapiens
Database: miRecords validated targets

Validated targets (1):
- NOTCH1 (notch receptor 1): PMID 17150773
